Organism: Mus musculus
Source: miEAA, Cellular miRNAome Highly expressed mature

microRNAs (11):
- mmu-miR-142a-5p
- mmu-miR-143-3p
- mmu-miR-148a-3p
- mmu-miR-16-5p
- mmu-miR-181a-5p
- mmu-miR-191-5p
- mmu-miR-22-3p
- mmu-miR-223-3p
- mmu-miR-26a-5p
- mmu-miR-30e-5p
- mmu-miR-92a-3p

microRNA set: Highly expressed in CD15 cell
